# NONMMUG017491

Organism: Mus musculus
Source: miEAA, NPInter precursor

microRNAs (2):
- mmu-mir-132
- mmu-mir-212
